HMGB1
Homo sapiens, miEAA, miRTarBase mature

microRNAs (169):
hsa-miR-571, hsa-miR-548ah-3p, hsa-miR-548u, hsa-miR-4460, hsa-miR-6072, hsa-miR-193a-3p, hsa-miR-670-3p, hsa-miR-6881-3p, hsa-miR-200a-3p, hsa-let-7g-3p, hsa-let-7e-5p, hsa-miR-6890-3p, hsa-miR-4742-5p, hsa-miR-6798-5p, hsa-miR-642b-3p, hsa-miR-148a-3p, hsa-miR-4433b-3p, hsa-miR-6821-3p, hsa-miR-302c-3p, hsa-miR-1183, hsa-miR-4793-5p, hsa-miR-648, hsa-miR-520b-3p, hsa-miR-324-3p, hsa-miR-6515-3p,
hsa-miR-106a-3p, hsa-miR-5193, hsa-miR-320a-3p, hsa-miR-181b-5p, hsa-miR-452-3p, hsa-miR-4638-5p, hsa-miR-4509, hsa-miR-6791-3p, hsa-miR-218-5p, hsa-miR-6753-5p, hsa-miR-520g-3p, hsa-miR-642a-3p, hsa-miR-122-3p, hsa-miR-595, hsa-miR-22-3p, hsa-miR-34a-5p, hsa-miR-374c-3p, hsa-miR-520c-3p, hsa-miR-106a-5p, hsa-miR-205-5p, hsa-miR-4424, hsa-miR-6809-5p, hsa-miR-92a-3p, hsa-miR-1976, hsa-miR-548am-3p,
hsa-miR-3680-3p, hsa-miR-548f-3p, hsa-miR-5196-3p, hsa-miR-548ar-3p, hsa-miR-619-5p, hsa-miR-3174, hsa-let-7g-5p, hsa-miR-4722-3p, hsa-miR-302e, hsa-miR-548av-3p, hsa-miR-4436a, hsa-miR-877-3p, hsa-miR-5589-5p, hsa-miR-4731-5p, hsa-miR-3152-3p, hsa-miR-6778-3p, hsa-miR-548a-3p, hsa-miR-20b-5p, hsa-miR-372-3p, hsa-miR-6747-3p, hsa-miR-212-5p, hsa-miR-1304-3p, hsa-miR-660-3p, hsa-miR-302a-3p, hsa-miR-219a-1-3p,
hsa-miR-1237-3p, hsa-miR-93-5p, hsa-miR-6727-3p, hsa-miR-302b-5p, hsa-miR-891b, hsa-miR-4324, hsa-miR-1248, hsa-miR-4778-3p, hsa-miR-191-3p, hsa-miR-6878-3p, hsa-miR-20a-5p, hsa-miR-5000-3p, hsa-miR-21-5p, hsa-miR-18a-3p, hsa-miR-4252, hsa-miR-652-3p, hsa-miR-507, hsa-miR-100-5p, hsa-miR-6741-3p, hsa-miR-106b-5p, hsa-miR-4757-5p, hsa-miR-302b-3p, hsa-miR-520e-3p, hsa-miR-557, hsa-miR-548az-3p,
hsa-miR-526b-3p, hsa-miR-6891-3p, hsa-miR-548j-3p, hsa-miR-17-5p, hsa-miR-4284, hsa-miR-548aq-3p, hsa-miR-1179, hsa-miR-8084, hsa-miR-520h, hsa-miR-4673, hsa-let-7b-5p, hsa-miR-181d-5p, hsa-miR-1281, hsa-miR-3177-5p, hsa-miR-548x-3p, hsa-miR-4772-3p, hsa-miR-3677-5p, hsa-miR-6829-3p, hsa-miR-450b-5p, hsa-miR-4691-5p, hsa-miR-548aj-3p, hsa-miR-4733-3p, hsa-miR-1247-3p, hsa-miR-328-3p, hsa-miR-512-3p,
hsa-miR-142-3p, hsa-miR-26b-5p, hsa-miR-6807-5p, hsa-miR-7161-5p, hsa-miR-302d-5p, hsa-miR-141-5p, hsa-miR-548e-3p, hsa-miR-520d-3p, hsa-miR-520a-3p, hsa-let-7a-2-3p, hsa-miR-4707-3p, hsa-miR-4275, hsa-miR-6744-3p, hsa-miR-4668-5p, hsa-miR-4699-3p, hsa-miR-6870-3p, hsa-miR-186-3p, hsa-miR-5089-5p, hsa-miR-129-5p, hsa-miR-1913, hsa-miR-6868-3p, hsa-miR-6749-3p, hsa-miR-4744, hsa-miR-548ae-3p, hsa-miR-4727-3p,
hsa-miR-519d-3p, hsa-miR-6790-3p, hsa-miR-4798-5p, hsa-miR-1200, hsa-miR-150-5p, hsa-miR-6792-3p, hsa-miR-6506-5p, hsa-miR-4645-5p, hsa-miR-302d-3p, hsa-miR-193b-3p, hsa-miR-4485-5p, hsa-miR-1911-3p, hsa-miR-544b, hsa-miR-1307-3p, hsa-miR-4682, hsa-miR-153-3p, hsa-miR-373-3p, hsa-miR-148b-3p, hsa-miR-1236-3p
